RP1-167A14.2
Homo sapiens, miEAA, NPInter mature

microRNAs (8):
hsa-miR-1249-3p, hsa-miR-130a-3p, hsa-miR-196b-3p, hsa-miR-205-5p, hsa-miR-23a-3p, hsa-miR-23b-3p, hsa-miR-23c, hsa-miR-874-3p
